Gene list: photoreceptor cell differentiation
Species: Homo sapiens
Database: Harmonizome dataset GO Biological Process Annotations 2025
Description: The specialization of organization of a photoreceptor, a cell that responds to incident electromagnetic radiation, particularly visible light. An example of this process is found in Drosophila melanogaster. (Gene Ontology, GO_0046530)
Link: http://amigo.geneontology.org/amigo/term/GO:0046530
Set type: biological process
Association: gene-biological process associations from curated gene annotations
Measurement: association by literature curation

Genes (8):
STAT3 MAPRE2 NKD1 AGTPBP1 ARL3 RP1L1 FAM151B PPP2R3A
